Phenotype: loss of viability upon nutrient depletion
Species: Schizosaccharomyces pombe
Database: PomBase single-locus phenotype annotations
Description: A cell population phenotype in which a smaller than normal proportion of cells in the population remains viable when cells are deprived of nutrients such as carbon or nitrogen.
Identifier: FYPO:0000244
Synonyms: decreased viability upon nutrient depletion; loss of cell population viability upon nutrient depletion; loss of viability upon nutrient starvation; reduced viability upon nutrient depletion
Parent terms: is a abnormal phenotype; is a cell population viability
Child terms with annotated genes: loss of viability upon nitrogen starvation (631); loss of viability upon glucose starvation (55); loss of viability upon sulfur starvation (2)
Further genes annotated only to more specific terms: 675

Genes whose perturbation gives this phenotype (1):
- aly3 (arrestin-related substrate adaptor Aly3): aly3delta (deletion, cell growth assay) PMID:34028542
